Organism: Xenopus laevis
Source: Gene Ontology annotations
Aspect: biological process
Evidence codes: IDA direct assay

Genes annotated directly (3):
- dck.2.L (deoxycytidine kinase, gene 2 L homeolog): acts upstream of or within, IDA PMID:27906638
- dguok.L (deoxyguanosine kinase L homeolog): acts upstream of or within, IDA PMID:27906638
- dck.L (deoxycytidine kinase, gene 1 L homeolog): acts upstream of or within, IDA PMID:27906638

Further genes annotated to more specific terms (3):
- dut.S (deoxyuridine triphosphatase S homeolog)
- dut.L (deoxyuridine triphosphatase L homeolog)
- tyms.L (thymidylate synthetase L homeolog)

GO term: deoxyribonucleoside monophosphate biosynthetic process
The chemical reactions and pathways resulting in the formation of a deoxyribonucleoside monophosphate, a compound consisting of a nucleobase linked to a deoxyribose sugar esterified with phosphate on the sugar.
Identifier: GO:0009157
Synonyms: deoxyribonucleoside monophosphate anabolism; deoxyribonucleoside monophosphate biosynthesis; deoxyribonucleoside monophosphate formation; deoxyribonucleoside monophosphate synthesis
Parent terms: is a nucleoside monophosphate biosynthetic process
Child terms with annotated genes: pyrimidine deoxyribonucleoside monophosphate biosynthetic process (3)
